Set: mmu-miR-19a-3p
Species: Mus musculus
Database: Enrichr library miRTarBase 2017
Set type: experimentally supported targets of a microRNA
Resource: http://mirtarbase.mbc.nctu.edu.tw/

Genes (27):
Acadm, Gja3, Timp2, Snx27, Zfpm2, Lrp6, Fgfr1op2, Slc35f1, Vcf1, Atp10a, Tmem25, Rnf11, Pakap, Chrna7, Kdm2a, Tnf, Pten, Sack1d, Ilf3, Nhsl1, Fzd4, Snap25, Tet2, Map3k12, Ttc39b,
Chrnd, Atxn1
